Organism: Mus musculus
Source: miEAA, miRTarBase mature

microRNAs (1):
mmu-miR-223-3p

microRNA set: Syn1
